# AMOBARBITAL

Organism: Homo sapiens
Source: Probes & Drugs

Targets (10):
- GABRA3 (gamma-aminobutyric acid type A receptor subunit alpha3): potentiator
- GRIA2 (glutamate ionotropic receptor AMPA type subunit 2): antagonist
- GABRA4 (gamma-aminobutyric acid type A receptor subunit alpha4): potentiator
- GABRA1 (gamma-aminobutyric acid type A receptor subunit alpha1): potentiator
- GABRA2 (gamma-aminobutyric acid type A receptor subunit alpha2): potentiator
- CHRNA4 (cholinergic receptor nicotinic alpha 4 subunit): antagonist
- CHRNA7 (cholinergic receptor nicotinic alpha 7 subunit): antagonist
- GABRA5 (gamma-aminobutyric acid type A receptor subunit alpha5): potentiator
- GABRA6 (gamma-aminobutyric acid type A receptor subunit alpha6): potentiator
- GRIK2 (glutamate ionotropic receptor kainate type subunit 2): antagonist
